Organism: Homo sapiens
Source: miEAA, KEGG mature

microRNAs (1352):
hsa-miR-3074-5p, hsa-miR-5000-3p, hsa-miR-9-3p, hsa-miR-18b-5p, hsa-miR-6881-3p, hsa-miR-6858-5p, hsa-miR-3622b-3p, hsa-miR-4725-3p, hsa-miR-569, hsa-miR-133a-3p, hsa-miR-4659a-3p, hsa-miR-6820-3p, hsa-miR-548aq-3p, hsa-miR-92b-5p, hsa-miR-6791-3p, hsa-miR-99a-5p, hsa-miR-4701-3p, hsa-miR-502-5p, hsa-miR-660-3p, hsa-miR-186-5p, hsa-miR-1303, hsa-miR-6872-3p, hsa-miR-4706, hsa-miR-676-5p, hsa-miR-4778-5p,
hsa-miR-4685-5p, hsa-miR-4689, hsa-miR-6860, hsa-miR-451a, hsa-miR-5010-5p, hsa-miR-1199-5p, hsa-miR-548am-5p, hsa-miR-6500-3p, hsa-miR-4685-3p, hsa-miR-4301, hsa-miR-4692, hsa-miR-4640-5p, hsa-miR-1255b-5p, hsa-miR-6875-3p, hsa-miR-664a-3p, hsa-miR-4530, hsa-miR-6797-5p, hsa-miR-33b-5p, hsa-miR-486-3p, hsa-miR-330-5p, hsa-miR-296-3p, hsa-miR-143-5p, hsa-miR-142-5p, hsa-miR-544b, hsa-miR-7155-5p,
hsa-miR-3180-5p, hsa-miR-4469, hsa-miR-130a-3p, hsa-miR-519d-3p, hsa-miR-5698, hsa-miR-6776-5p, hsa-miR-548h-5p, hsa-miR-6734-5p, hsa-miR-146b-5p, hsa-miR-3157-5p, hsa-miR-5196-5p, hsa-miR-208b-5p, hsa-miR-3922-5p, hsa-miR-7113-3p, hsa-miR-770-5p, hsa-miR-3936, hsa-miR-5572, hsa-miR-873-5p, hsa-miR-6822-5p, hsa-miR-3147, hsa-miR-5580-5p, hsa-miR-548ah-3p, hsa-miR-5692b, hsa-miR-30d-5p, hsa-miR-193b-5p,
hsa-miR-505-3p, hsa-miR-641, hsa-miR-33a-3p, hsa-miR-744-5p, hsa-miR-527, hsa-miR-5089-5p, hsa-miR-3153, hsa-miR-500a-5p, hsa-miR-4436b-3p, hsa-miR-483-5p, hsa-miR-4755-3p, hsa-miR-106a-5p, hsa-miR-5589-3p, hsa-miR-218-1-3p, hsa-miR-1-3p, hsa-miR-627-5p, hsa-miR-514a-5p, hsa-let-7e-5p, hsa-miR-125a-3p, hsa-miR-4633-3p, hsa-miR-3190-3p, hsa-miR-6751-3p, hsa-miR-1185-1-3p, hsa-miR-411-5p, hsa-miR-6859-5p,
hsa-miR-8062, hsa-miR-6823-3p, hsa-miR-185-5p, hsa-miR-6846-3p, hsa-miR-145-5p, hsa-miR-361-5p, hsa-miR-147a, hsa-miR-4666b, hsa-miR-4671-3p, hsa-miR-4793-3p, hsa-miR-3926, hsa-miR-4691-3p, hsa-miR-4793-5p, hsa-miR-4255, hsa-miR-4719, hsa-miR-410-5p, hsa-miR-3074-3p, hsa-miR-181b-5p, hsa-miR-4525, hsa-miR-216b-3p, hsa-miR-3150a-3p, hsa-miR-4778-3p, hsa-miR-193b-3p, hsa-miR-6510-5p, hsa-miR-6755-3p,
hsa-miR-7113-5p, hsa-miR-545-5p, hsa-miR-376c-3p, hsa-miR-1255a, hsa-miR-4786-5p, hsa-miR-4533, hsa-miR-6799-5p, hsa-miR-2052, hsa-miR-668-3p, hsa-miR-543, hsa-miR-516b-5p, hsa-miR-6762-3p, hsa-miR-759, hsa-miR-1181, hsa-miR-4467, hsa-miR-297, hsa-miR-4726-5p, hsa-miR-4524b-5p, hsa-miR-4762-5p, hsa-miR-761, hsa-miR-4317, hsa-miR-6132, hsa-miR-4480, hsa-miR-4691-5p, hsa-miR-6843-3p,
hsa-miR-137-3p, hsa-miR-4667-3p, hsa-miR-548g-5p, hsa-miR-4474-3p, hsa-miR-140-3p, hsa-miR-466, hsa-miR-3941, hsa-miR-26a-5p, hsa-miR-4659b-3p, hsa-miR-6129, hsa-miR-642b-5p, hsa-miR-6737-5p, hsa-miR-6760-5p, hsa-miR-4686, hsa-miR-4441, hsa-miR-450a-2-3p, hsa-miR-6735-5p, hsa-miR-338-3p, hsa-miR-6079, hsa-miR-6508-3p, hsa-miR-363-3p, hsa-miR-4804-3p, hsa-miR-769-5p, hsa-miR-6747-3p, hsa-miR-4291,
hsa-miR-4423-5p, hsa-miR-1296-5p, hsa-miR-1207-3p, hsa-miR-6833-5p, hsa-miR-92a-1-5p, hsa-miR-1263, hsa-miR-154-5p, hsa-miR-192-5p, hsa-miR-513a-5p, hsa-miR-153-5p, hsa-miR-6734-3p, hsa-miR-4260, hsa-miR-6739-5p, hsa-miR-6888-3p, hsa-miR-548as-3p, hsa-miR-425-5p, hsa-miR-6127, hsa-miR-4646-3p, hsa-miR-6736-5p, hsa-miR-126-5p, hsa-miR-6794-5p, hsa-miR-3130-5p, hsa-miR-3619-3p, hsa-miR-1343-3p, hsa-miR-181b-2-3p,
hsa-miR-365b-3p, hsa-miR-301b-3p, hsa-miR-8077, hsa-miR-370-3p, hsa-miR-7112-3p, hsa-miR-520e-3p, hsa-miR-612, hsa-miR-4421, hsa-miR-4433a-3p, hsa-miR-625-3p, hsa-miR-3925-3p, hsa-miR-4436a, hsa-miR-3650, hsa-miR-148b-3p, hsa-miR-6726-3p, hsa-miR-26b-3p, hsa-miR-98-5p, hsa-miR-216a-5p, hsa-miR-4731-5p, hsa-miR-3934-5p, hsa-miR-519c-5p, hsa-miR-4763-5p, hsa-miR-548w, hsa-miR-378h, hsa-miR-1470,
hsa-miR-34a-5p, hsa-miR-1224-5p, hsa-miR-149-3p, hsa-miR-4473, hsa-miR-16-5p, hsa-miR-4693-5p, hsa-miR-6833-3p, hsa-miR-548as-5p, hsa-miR-200b-3p, hsa-miR-548x-5p, hsa-miR-4425, hsa-miR-6786-3p, hsa-miR-4524a-5p, hsa-miR-7161-5p, hsa-miR-3649, hsa-miR-4468, hsa-miR-520d-3p, hsa-miR-513b-5p, hsa-miR-3614-3p, hsa-miR-2110, hsa-miR-30c-5p, hsa-miR-223-5p, hsa-miR-19b-1-5p, hsa-miR-429, hsa-miR-367-5p,
hsa-miR-1273h-3p, hsa-miR-15b-5p, hsa-miR-548c-5p, hsa-miR-5787, hsa-miR-454-3p, hsa-miR-203a-3p, hsa-miR-548k, hsa-miR-4774-3p, hsa-miR-449a, hsa-miR-200a-3p, hsa-miR-4775, hsa-miR-1268a, hsa-miR-1226-5p, hsa-miR-4632-3p, hsa-miR-5587-5p, hsa-miR-141-3p, hsa-miR-3976, hsa-miR-3161, hsa-let-7b-3p, hsa-miR-8082, hsa-miR-371b-3p, hsa-miR-5187-5p, hsa-miR-6854-3p, hsa-miR-708-5p, hsa-miR-26b-5p,
hsa-miR-1912-3p, hsa-miR-132-3p, hsa-miR-2276-3p, hsa-miR-4306, hsa-miR-17-3p, hsa-miR-548a-3p, hsa-let-7c-5p, hsa-miR-548aq-5p, hsa-miR-342-5p, hsa-miR-548az-3p, hsa-miR-762, hsa-miR-423-3p, hsa-miR-3189-5p, hsa-miR-4435, hsa-miR-6760-3p, hsa-miR-340-5p, hsa-miR-5585-3p, hsa-miR-518a-5p, hsa-miR-18a-5p, hsa-miR-3619-5p, hsa-miR-6836-3p, hsa-miR-4514, hsa-miR-8485, hsa-miR-6795-5p, hsa-miR-484,
hsa-miR-6789-5p, hsa-miR-4758-3p, hsa-miR-924, hsa-miR-192-3p, hsa-miR-1909-3p, hsa-miR-3972, hsa-miR-6831-5p, hsa-miR-5579-5p, hsa-miR-4695-5p, hsa-miR-23a-5p, hsa-miR-610, hsa-miR-6720-5p, hsa-miR-578, hsa-miR-4303, hsa-miR-564, hsa-miR-184, hsa-miR-4747-5p, hsa-miR-193a-5p, hsa-miR-6891-5p, hsa-miR-877-3p, hsa-miR-3940-5p, hsa-miR-1908-5p, hsa-miR-376b-3p, hsa-miR-4524a-3p, hsa-miR-6836-5p,
hsa-miR-3143, hsa-miR-4648, hsa-miR-4443, hsa-miR-487a-3p, hsa-miR-4784, hsa-miR-6873-3p, hsa-miR-4709-3p, hsa-miR-6810-5p, hsa-miR-5003-5p, hsa-miR-563, hsa-miR-2276-5p, hsa-miR-28-3p, hsa-miR-423-5p, hsa-miR-122-5p, hsa-miR-136-5p, hsa-miR-23a-3p, hsa-miR-576-5p, hsa-miR-6741-3p, hsa-miR-409-3p, hsa-miR-6506-5p, hsa-miR-5685, hsa-miR-4498, hsa-miR-491-3p, hsa-let-7f-2-3p, hsa-miR-500b-3p,
hsa-miR-3927-3p, hsa-miR-1297, hsa-miR-653-5p, hsa-miR-101-3p, hsa-miR-4510, hsa-miR-548h-3p, hsa-miR-221-5p, hsa-miR-1246, hsa-miR-151b, hsa-miR-6501-5p, hsa-miR-494-3p, hsa-miR-196b-5p, hsa-miR-451b, hsa-miR-8083, hsa-miR-548i, hsa-miR-3065-3p, hsa-miR-4742-3p, hsa-miR-365a-5p, hsa-miR-6754-5p, hsa-miR-548z, hsa-miR-4496, hsa-miR-3134, hsa-miR-433-5p, hsa-miR-1285-3p, hsa-miR-448,
hsa-miR-6726-5p, hsa-miR-6516-5p, hsa-miR-548ac, hsa-miR-2054, hsa-miR-377-3p, hsa-miR-6859-3p, hsa-miR-4801, hsa-miR-3662, hsa-miR-3973, hsa-miR-4325, hsa-miR-1285-5p, hsa-miR-1180-5p, hsa-miR-6758-5p, hsa-miR-573, hsa-miR-19a-3p, hsa-miR-4504, hsa-miR-4795-5p, hsa-miR-208b-3p, hsa-miR-5681a, hsa-miR-8080, hsa-miR-1292-3p, hsa-miR-6847-5p, hsa-miR-16-1-3p, hsa-miR-6770-3p, hsa-miR-520b-3p,
hsa-miR-891a-3p, hsa-miR-27a-5p, hsa-miR-4264, hsa-miR-8054, hsa-miR-3668, hsa-miR-6750-5p, hsa-miR-6787-5p, hsa-miR-942-5p, hsa-miR-4534, hsa-miR-876-3p, hsa-miR-6864-3p, hsa-miR-384, hsa-miR-5580-3p, hsa-miR-5002-5p, hsa-miR-544a, hsa-miR-4492, hsa-miR-557, hsa-miR-658, hsa-miR-548au-5p, hsa-miR-6515-5p, hsa-miR-3157-3p, hsa-miR-6869-5p, hsa-miR-450a-5p, hsa-miR-3162-3p, hsa-miR-122b-3p,
hsa-miR-34b-3p, hsa-miR-6504-3p, hsa-miR-323a-5p, hsa-miR-765, hsa-miR-501-3p, hsa-miR-432-5p, hsa-miR-6891-3p, hsa-miR-5000-5p, hsa-miR-3200-5p, hsa-miR-7109-3p, hsa-miR-6809-3p, hsa-miR-6884-3p, hsa-miR-187-5p, hsa-miR-6133, hsa-miR-4635, hsa-miR-383-5p, hsa-miR-3194-3p, hsa-miR-4438, hsa-miR-196a-5p, hsa-miR-5582-3p, hsa-miR-424-5p, hsa-miR-2392, hsa-miR-1183, hsa-miR-6787-3p, hsa-miR-6876-5p,
hsa-miR-3163, hsa-miR-203b-3p, hsa-miR-4458, hsa-miR-4675, hsa-miR-889-3p, hsa-miR-335-3p, hsa-miR-301a-3p, hsa-miR-20a-5p, hsa-miR-7703, hsa-let-7a-5p, hsa-miR-4695-3p, hsa-miR-4274, hsa-miR-6798-5p, hsa-miR-6845-3p, hsa-miR-891b, hsa-miR-30a-5p, hsa-miR-3616-5p, hsa-miR-4684-3p, hsa-miR-576-3p, hsa-miR-30a-3p, hsa-miR-1277-5p, hsa-miR-552-5p, hsa-miR-4310, hsa-miR-6780b-5p, hsa-miR-7847-3p,
hsa-miR-4715-5p, hsa-miR-7856-5p, hsa-miR-4745-5p, hsa-miR-545-3p, hsa-miR-548bb-3p, hsa-miR-2277-3p, hsa-miR-548aw, hsa-miR-10a-5p, hsa-miR-663a, hsa-miR-5689, hsa-miR-6765-3p, hsa-miR-23b-5p, hsa-miR-1229-3p, hsa-miR-96-5p, hsa-miR-6715a-3p, hsa-miR-3124-3p, hsa-miR-4666a-5p, hsa-miR-5087, hsa-miR-27b-3p, hsa-miR-211-5p, hsa-miR-378e, hsa-miR-3622a-3p, hsa-let-7b-5p, hsa-miR-1271-5p, hsa-miR-4723-3p,
hsa-miR-6846-5p, hsa-miR-4276, hsa-miR-6857-5p, hsa-miR-888-5p, hsa-miR-29b-3p, hsa-miR-548f-3p, hsa-miR-5692a, hsa-miR-1915-5p, hsa-miR-1295b-3p, hsa-miR-3682-5p, hsa-miR-548v, hsa-miR-4531, hsa-miR-4749-5p, hsa-miR-4738-5p, hsa-miR-664b-3p, hsa-miR-373-5p, hsa-miR-4680-5p, hsa-miR-208a-5p, hsa-miR-378i, hsa-miR-329-3p, hsa-miR-499b-3p, hsa-miR-6763-5p, hsa-miR-3183, hsa-miR-5009-3p, hsa-miR-499a-5p,
hsa-miR-6830-5p, hsa-miR-2114-3p, hsa-miR-95-3p, hsa-miR-6748-3p, hsa-miR-4638-5p, hsa-miR-215-5p, hsa-miR-217-5p, hsa-miR-6886-3p, hsa-miR-29a-5p, hsa-miR-6792-5p, hsa-miR-4782-5p, hsa-miR-3137, hsa-miR-766-5p, hsa-miR-6853-5p, hsa-miR-378a-3p, hsa-miR-3691-5p, hsa-miR-4424, hsa-miR-548ap-5p, hsa-miR-1228-3p, hsa-miR-629-3p, hsa-miR-140-5p, hsa-miR-4773, hsa-miR-134-5p, hsa-miR-6733-3p, hsa-miR-6077,
hsa-miR-4455, hsa-miR-608, hsa-miR-6778-3p, hsa-miR-548j-5p, hsa-miR-25-3p, hsa-miR-6757-3p, hsa-miR-637, hsa-miR-374a-3p, hsa-miR-6507-5p, hsa-miR-642a-5p, hsa-miR-3126-5p, hsa-miR-939-3p, hsa-miR-4688, hsa-miR-6716-5p, hsa-miR-7151-3p, hsa-miR-4261, hsa-miR-503-3p, hsa-miR-8052, hsa-miR-653-3p, hsa-miR-1224-3p, hsa-miR-6770-5p, hsa-miR-1236-3p, hsa-miR-3622b-5p, hsa-miR-376a-3p, hsa-miR-183-5p,
hsa-miR-4481, hsa-miR-6072, hsa-miR-615-3p, hsa-miR-1248, hsa-miR-372-3p, hsa-miR-1261, hsa-let-7d-5p, hsa-miR-3924, hsa-miR-30d-3p, hsa-miR-6720-3p, hsa-miR-382-5p, hsa-miR-6516-3p, hsa-miR-499a-3p, hsa-miR-507, hsa-let-7i-5p, hsa-miR-3191-3p, hsa-miR-302a-3p, hsa-miR-19b-2-5p, hsa-miR-454-5p, hsa-miR-100-5p, hsa-miR-4290, hsa-miR-3616-3p, hsa-miR-556-5p, hsa-miR-550a-3p, hsa-miR-6866-3p,
hsa-miR-502-3p, hsa-miR-574-5p, hsa-miR-181b-3p, hsa-miR-3150a-5p, hsa-miR-342-3p, hsa-miR-498-5p, hsa-miR-198, hsa-miR-548b-5p, hsa-miR-4660, hsa-miR-6085, hsa-miR-5706, hsa-miR-6736-3p, hsa-miR-3927-5p, hsa-miR-331-3p, hsa-miR-302c-3p, hsa-miR-432-3p, hsa-miR-4768-3p, hsa-miR-324-3p, hsa-miR-6867-5p, hsa-miR-6512-3p, hsa-miR-181d-5p, hsa-miR-4418, hsa-miR-145-3p, hsa-miR-4735-3p, hsa-miR-30b-5p,
hsa-miR-587, hsa-miR-323b-3p, hsa-miR-5007-5p, hsa-miR-4295, hsa-miR-3121-5p, hsa-miR-6790-3p, hsa-miR-34a-3p, hsa-miR-3199, hsa-miR-2355-5p, hsa-miR-1976, hsa-miR-520c-5p, hsa-miR-4748, hsa-miR-937-5p, hsa-miR-6816-3p, hsa-miR-520a-5p, hsa-miR-3176, hsa-miR-4712-5p, hsa-miR-2467-3p, hsa-miR-519a-5p, hsa-miR-4294, hsa-miR-5590-3p, hsa-miR-142-3p, hsa-miR-6875-5p, hsa-miR-613, hsa-miR-4287,
hsa-miR-106b-3p, hsa-miR-500a-3p, hsa-miR-6773-3p, hsa-miR-616-5p, hsa-miR-583, hsa-miR-548ae-5p, hsa-miR-130b-5p, hsa-miR-7114-5p, hsa-miR-4753-3p, hsa-miR-4703-3p, hsa-miR-6721-5p, hsa-miR-593-3p, hsa-miR-6738-5p, hsa-miR-3606-3p, hsa-miR-1253, hsa-miR-9500, hsa-miR-378f, hsa-miR-124-5p, hsa-miR-518f-5p, hsa-miR-548y, hsa-miR-519c-3p, hsa-miR-4516, hsa-miR-541-3p, hsa-miR-518e-5p, hsa-miR-181a-5p,
hsa-miR-6772-3p, hsa-miR-382-3p, hsa-miR-422a, hsa-miR-8081, hsa-miR-4690-3p, hsa-miR-4731-3p, hsa-miR-6832-5p, hsa-miR-138-1-3p, hsa-miR-3915, hsa-miR-4781-3p, hsa-miR-6165, hsa-miR-758-5p, hsa-miR-4483, hsa-miR-4668-5p, hsa-miR-6083, hsa-miR-7107-5p, hsa-miR-509-5p, hsa-miR-6813-5p, hsa-miR-1199-3p, hsa-miR-6837-5p, hsa-miR-526b-3p, hsa-miR-1295b-5p, hsa-miR-3912-5p, hsa-miR-5586-5p, hsa-miR-548av-3p,
hsa-miR-4638-3p, hsa-miR-490-3p, hsa-miR-5089-3p, hsa-miR-449b-3p, hsa-miR-3916, hsa-miR-3126-3p, hsa-miR-302d-3p, hsa-miR-4744, hsa-miR-1257, hsa-miR-6848-5p, hsa-miR-6500-5p, hsa-miR-5697, hsa-miR-33a-5p, hsa-miR-595, hsa-miR-487b-3p, hsa-miR-218-5p, hsa-miR-4282, hsa-miR-4672, hsa-miR-30e-5p, hsa-miR-383-3p, hsa-miR-6792-3p, hsa-miR-6887-5p, hsa-miR-4746-3p, hsa-miR-19a-5p, hsa-miR-29a-3p,
hsa-miR-3150b-3p, hsa-miR-302a-5p, hsa-miR-5591-3p, hsa-miR-523-5p, hsa-miR-215-3p, hsa-miR-93-5p, hsa-miR-1307-3p, hsa-miR-93-3p, hsa-miR-3911, hsa-miR-6834-5p, hsa-miR-654-3p, hsa-miR-375-3p, hsa-miR-100-3p, hsa-miR-877-5p, hsa-miR-92a-3p, hsa-miR-3665, hsa-miR-6894-5p, hsa-miR-4422, hsa-miR-6786-5p, hsa-miR-3170, hsa-miR-7154-5p, hsa-miR-3928-3p, hsa-miR-2278, hsa-miR-4495, hsa-miR-922,
hsa-miR-6722-3p, hsa-miR-199a-5p, hsa-miR-125b-5p, hsa-miR-590-3p, hsa-miR-3154, hsa-miR-6768-3p, hsa-miR-96-3p, hsa-miR-1293, hsa-miR-6856-5p, hsa-miR-4722-3p, hsa-miR-6800-3p, hsa-miR-5696, hsa-miR-208a-3p, hsa-miR-4286, hsa-miR-1178-3p, hsa-miR-6073, hsa-miR-643, hsa-miR-495-3p, hsa-miR-4253, hsa-miR-223-3p, hsa-miR-4732-5p, hsa-miR-6893-3p, hsa-miR-2355-3p, hsa-miR-875-3p, hsa-miR-3909,
hsa-miR-8073, hsa-miR-206, hsa-miR-4482-5p, hsa-miR-6831-3p, hsa-miR-1197, hsa-miR-1323, hsa-miR-6873-5p, hsa-miR-3155b, hsa-miR-25-5p, hsa-miR-367-3p, hsa-miR-497-5p, hsa-miR-149-5p, hsa-miR-513a-3p, hsa-miR-4446-3p, hsa-miR-8064, hsa-miR-6852-5p, hsa-miR-3648, hsa-miR-6789-3p, hsa-miR-6791-5p, hsa-let-7f-5p, hsa-miR-4297, hsa-miR-548av-5p, hsa-miR-1243, hsa-miR-3714, hsa-miR-548az-5p,
hsa-miR-518c-5p, hsa-miR-6735-3p, hsa-miR-7855-5p, hsa-miR-346, hsa-miR-6765-5p, hsa-miR-6874-5p, hsa-miR-624-5p, hsa-miR-4509, hsa-miR-4434, hsa-miR-6832-3p, hsa-miR-503-5p, hsa-miR-1208, hsa-miR-6818-3p, hsa-miR-6069, hsa-miR-4519, hsa-miR-892b, hsa-miR-3160-3p, hsa-miR-15a-5p, hsa-miR-139-5p, hsa-miR-1913, hsa-miR-4768-5p, hsa-miR-4668-3p, hsa-miR-4477a, hsa-miR-378c, hsa-miR-409-5p,
hsa-miR-664b-5p, hsa-miR-4465, hsa-miR-6807-5p, hsa-let-7a-3p, hsa-miR-490-5p, hsa-miR-6894-3p, hsa-miR-148a-3p, hsa-miR-3164, hsa-miR-4311, hsa-miR-7159-3p, hsa-miR-5091, hsa-miR-3914, hsa-miR-6130, hsa-miR-182-5p, hsa-miR-2681-5p, hsa-miR-4252, hsa-miR-5584-5p, hsa-miR-548bb-5p, hsa-miR-5586-3p, hsa-miR-5190, hsa-miR-519b-3p, hsa-miR-508-3p, hsa-miR-548x-3p, hsa-miR-6878-5p, hsa-miR-4639-3p,
hsa-miR-2861, hsa-miR-7-5p, hsa-miR-4720-3p, hsa-miR-520g-3p, hsa-miR-7705, hsa-miR-128-3p, hsa-miR-155-3p, hsa-miR-548e-5p, hsa-miR-4698, hsa-miR-520g-5p, hsa-miR-4490, hsa-let-7f-1-3p, hsa-miR-5701, hsa-miR-548j-3p, hsa-miR-1276, hsa-miR-5692c, hsa-miR-3686, hsa-miR-4803, hsa-miR-125a-5p, hsa-miR-492, hsa-miR-6848-3p, hsa-miR-143-3p, hsa-miR-22-3p, hsa-miR-3184-5p, hsa-miR-5680,
hsa-miR-548c-3p, hsa-miR-4684-5p, hsa-miR-585-3p, hsa-miR-34c-5p, hsa-miR-603, hsa-miR-890, hsa-miR-340-3p, hsa-miR-3120-5p, hsa-miR-8055, hsa-miR-4712-3p, hsa-miR-10b-5p, hsa-miR-6743-5p, hsa-miR-548d-3p, hsa-miR-6824-3p, hsa-miR-548ae-3p, hsa-miR-221-3p, hsa-miR-4292, hsa-miR-4770, hsa-miR-5196-3p, hsa-miR-138-2-3p, hsa-miR-150-5p, hsa-miR-369-3p, hsa-miR-548ad-5p, hsa-miR-548ar-5p, hsa-miR-202-3p,
hsa-miR-4765, hsa-miR-2682-3p, hsa-miR-3160-5p, hsa-miR-98-3p, hsa-miR-7111-3p, hsa-miR-7706, hsa-miR-519a-3p, hsa-miR-4733-3p, hsa-miR-379-3p, hsa-miR-642b-3p, hsa-miR-548ar-3p, hsa-miR-24-3p, hsa-miR-1281, hsa-miR-320b, hsa-miR-4735-5p, hsa-miR-124-3p, hsa-miR-4266, hsa-miR-138-5p, hsa-miR-3672, hsa-miR-103a-3p, hsa-miR-3148, hsa-miR-5582-5p, hsa-miR-548am-3p, hsa-miR-185-3p, hsa-miR-29c-3p,
hsa-miR-3919, hsa-miR-200c-3p, hsa-miR-196b-3p, hsa-miR-107, hsa-miR-1179, hsa-miR-6862-5p, hsa-miR-873-3p, hsa-miR-5006-5p, hsa-miR-4314, hsa-miR-7152-5p, hsa-miR-4787-3p, hsa-miR-3135a, hsa-miR-4537, hsa-miR-20b-5p, hsa-miR-559, hsa-miR-6866-5p, hsa-miR-4797-3p, hsa-miR-151a-5p, hsa-miR-18b-3p, hsa-miR-3652, hsa-miR-6505-5p, hsa-miR-4761-5p, hsa-miR-920, hsa-miR-3678-3p, hsa-miR-3655,
hsa-miR-4757-3p, hsa-miR-512-3p, hsa-miR-4751, hsa-miR-4753-5p, hsa-miR-371b-5p, hsa-miR-7973, hsa-miR-129-5p, hsa-miR-186-3p, hsa-miR-1247-3p, hsa-miR-548u, hsa-miR-7854-3p, hsa-miR-2113, hsa-miR-5683, hsa-miR-17-5p, hsa-miR-622, hsa-miR-222-3p, hsa-miR-224-3p, hsa-miR-199a-3p, hsa-miR-4797-5p, hsa-miR-5693, hsa-miR-651-3p, hsa-miR-92b-3p, hsa-miR-4277, hsa-miR-4643, hsa-miR-5194,
hsa-miR-636, hsa-miR-21-5p, hsa-miR-6499-3p, hsa-miR-302e, hsa-miR-6759-3p, hsa-miR-4694-3p, hsa-miR-665, hsa-miR-3187-5p, hsa-miR-548ay-5p, hsa-miR-8069, hsa-miR-20b-3p, hsa-miR-5192, hsa-miR-1468-3p, hsa-miR-3658, hsa-miR-6861-5p, hsa-miR-1292-5p, hsa-miR-654-5p, hsa-miR-4666a-3p, hsa-let-7c-3p, hsa-miR-548ah-5p, hsa-miR-5189-5p, hsa-miR-4454, hsa-miR-5591-5p, hsa-miR-526a-5p, hsa-miR-195-5p,
hsa-miR-548s, hsa-miR-548l, hsa-miR-554, hsa-miR-6835-3p, hsa-miR-26a-1-3p, hsa-miR-6835-5p, hsa-miR-106b-5p, hsa-miR-4799-5p, hsa-miR-362-3p, hsa-miR-3925-5p, hsa-miR-8066, hsa-miR-520h, hsa-miR-1267, hsa-miR-486-5p, hsa-miR-181a-2-3p, hsa-miR-6733-5p, hsa-miR-1185-2-3p, hsa-miR-135a-5p, hsa-miR-1249-5p, hsa-miR-4741, hsa-miR-5571-5p, hsa-miR-455-5p, hsa-miR-380-5p, hsa-miR-3617-5p, hsa-miR-9-5p,
hsa-miR-130b-3p, hsa-miR-29b-1-5p, hsa-miR-337-3p, hsa-miR-6885-5p, hsa-miR-410-3p, hsa-miR-188-5p, hsa-miR-1910-5p, hsa-miR-216a-3p, hsa-miR-584-5p, hsa-miR-3155a, hsa-miR-431-5p, hsa-miR-605-5p, hsa-miR-452-5p, hsa-miR-6867-3p, hsa-miR-4257, hsa-miR-1827, hsa-miR-4724-5p, hsa-miR-8063, hsa-miR-4324, hsa-miR-191-5p, hsa-miR-4420, hsa-miR-339-3p, hsa-miR-567, hsa-miR-6781-3p, hsa-miR-944,
hsa-miR-194-5p, hsa-miR-3605-5p, hsa-miR-3192-5p, hsa-miR-5589-5p, hsa-miR-5581-3p, hsa-miR-181c-5p, hsa-miR-323a-3p, hsa-miR-190a-3p, hsa-miR-4430, hsa-miR-7843-5p, hsa-miR-7157-5p, hsa-miR-671-5p, hsa-miR-548ab, hsa-miR-4328, hsa-miR-520f-3p, hsa-miR-585-5p, hsa-miR-4517, hsa-miR-374a-5p, hsa-miR-412-3p, hsa-miR-214-5p, hsa-miR-7515, hsa-miR-579-3p, hsa-miR-302c-5p, hsa-miR-6895-3p, hsa-miR-3173-3p,
hsa-miR-8068, hsa-miR-1910-3p, hsa-miR-6134, hsa-miR-214-3p, hsa-miR-760, hsa-miR-3609, hsa-miR-6783-3p, hsa-miR-708-3p, hsa-miR-6808-3p, hsa-miR-302b-3p, hsa-miR-5011-5p, hsa-miR-374b-5p, hsa-miR-19b-3p, hsa-miR-1252-5p, hsa-miR-378d, hsa-miR-590-5p, hsa-miR-548aj-5p, hsa-miR-7114-3p, hsa-miR-7845-5p, hsa-miR-7849-3p, hsa-miR-625-5p, hsa-miR-522-3p, hsa-miR-7158-5p, hsa-miR-541-5p, hsa-miR-154-3p,
hsa-miR-5699-3p, hsa-miR-6815-3p, hsa-miR-27a-3p, hsa-miR-6769b-3p, hsa-miR-568, hsa-miR-518d-5p, hsa-miR-592, hsa-miR-204-5p, hsa-miR-224-5p, hsa-miR-3690, hsa-miR-938, hsa-miR-509-3-5p, hsa-miR-1256, hsa-miR-324-5p, hsa-miR-204-3p, hsa-miR-504-3p, hsa-miR-216b-5p, hsa-miR-129-1-3p, hsa-miR-4716-3p, hsa-miR-6768-5p, hsa-miR-6747-5p, hsa-miR-6882-5p, hsa-miR-548t-5p, hsa-miR-4779, hsa-miR-548ak,
hsa-miR-663b, hsa-miR-1193, hsa-miR-1908-3p, hsa-miR-496, hsa-miR-4772-3p, hsa-miR-3152-5p, hsa-miR-6744-5p, hsa-miR-421, hsa-miR-28-5p, hsa-miR-378a-5p, hsa-miR-661, hsa-miR-513c-3p, hsa-miR-4503, hsa-miR-6730-3p, hsa-miR-3613-3p, hsa-miR-6885-3p, hsa-miR-148a-5p, hsa-miR-373-3p, hsa-miR-6868-3p, hsa-miR-32-5p, hsa-miR-572, hsa-miR-1249-3p, hsa-miR-146a-5p, hsa-miR-6851-5p, hsa-miR-101-5p,
hsa-miR-552-3p, hsa-miR-4774-5p, hsa-miR-520a-3p, hsa-miR-548n, hsa-miR-6742-3p, hsa-miR-3680-3p, hsa-miR-4756-3p, hsa-miR-1262, hsa-miR-558, hsa-miR-6780b-3p, hsa-miR-6732-5p, hsa-miR-4476, hsa-miR-6780a-3p, hsa-miR-455-3p, hsa-miR-520c-3p, hsa-miR-4482-3p, hsa-miR-4664-5p, hsa-miR-7110-3p, hsa-miR-766-3p, hsa-miR-4302, hsa-miR-365a-3p, hsa-miR-582-5p, hsa-miR-6081, hsa-miR-182-3p, hsa-miR-3123,
hsa-miR-619-5p, hsa-miR-155-5p, hsa-miR-6818-5p, hsa-miR-526b-5p, hsa-miR-4789-5p, hsa-miR-4275, hsa-miR-548f-5p, hsa-miR-3922-3p, hsa-miR-450b-5p, hsa-miR-4271, hsa-miR-6728-3p, hsa-miR-95-5p, hsa-miR-548e-3p, hsa-miR-4279, hsa-miR-4428, hsa-miR-744-3p, hsa-miR-3663-5p, hsa-miR-501-5p, hsa-miR-548d-5p, hsa-miR-4632-5p, hsa-miR-320a-3p, hsa-miR-1200, hsa-miR-6838-5p, hsa-miR-655-5p, hsa-miR-548an,
hsa-miR-197-3p, hsa-miR-99b-3p, hsa-miR-668-5p, hsa-miR-4457, hsa-miR-4796-3p, hsa-miR-4789-3p, hsa-miR-1288-5p, hsa-miR-6829-3p, hsa-miR-3190-5p, hsa-miR-365b-5p, hsa-miR-6849-3p, hsa-miR-105-5p, hsa-miR-4646-5p, hsa-miR-5004-5p, hsa-miR-2117, hsa-miR-1250-3p, hsa-miR-6070, hsa-miR-4312, hsa-miR-18a-3p, hsa-miR-1244, hsa-miR-126-3p, hsa-miR-1202, hsa-miR-519b-5p, hsa-miR-3681-3p, hsa-miR-4254,
hsa-miR-6812-5p, hsa-miR-4500, hsa-miR-3150b-5p, hsa-miR-1914-3p, hsa-miR-3149, hsa-miR-7108-5p, hsa-miR-411-3p, hsa-miR-764, hsa-miR-4300, hsa-miR-6871-5p, hsa-miR-7853-5p, hsa-let-7g-5p, hsa-miR-7162-3p, hsa-miR-4263, hsa-miR-4725-5p, hsa-miR-497-3p, hsa-miR-7-1-3p, hsa-miR-23b-3p, hsa-miR-542-3p, hsa-miR-193a-3p, hsa-miR-4761-3p, hsa-miR-1299, hsa-miR-4708-5p, hsa-miR-6727-3p, hsa-miR-522-5p,
hsa-miR-3666, hsa-miR-874-3p, hsa-miR-3907, hsa-miR-1304-5p, hsa-miR-3202, hsa-miR-640, hsa-miR-548b-3p, hsa-miR-5010-3p, hsa-miR-30e-3p, hsa-miR-548a-5p, hsa-miR-5001-5p, hsa-miR-6777-3p, hsa-miR-6871-3p, hsa-miR-433-3p, hsa-miR-885-5p, hsa-miR-6819-5p, hsa-miR-5699-5p, hsa-miR-328-5p, hsa-miR-3689d, hsa-miR-133b, hsa-miR-326, hsa-miR-6828-5p, hsa-miR-4270, hsa-miR-6758-3p, hsa-miR-4682,
hsa-miR-6855-5p, hsa-miR-21-3p, hsa-miR-6888-5p, hsa-miR-4464, hsa-miR-203a-5p, hsa-miR-4690-5p, hsa-miR-378b, hsa-miR-7852-3p, hsa-miR-4521, hsa-miR-4651, hsa-miR-599, hsa-miR-1268b, hsa-miR-5581-5p, hsa-miR-6807-3p, hsa-miR-6783-5p, hsa-miR-591, hsa-miR-6817-3p, hsa-miR-1237-3p, hsa-miR-4715-3p, hsa-miR-3179, hsa-miR-493-5p, hsa-miR-3125, hsa-miR-374b-3p, hsa-miR-31-5p, hsa-miR-6892-3p,
hsa-miR-656-3p, hsa-miR-618, hsa-miR-548o-5p, hsa-miR-548o-3p, hsa-miR-593-5p, hsa-miR-6883-3p, hsa-miR-621, hsa-miR-646, hsa-miR-6879-5p, hsa-miR-4524b-3p, hsa-miR-525-5p, hsa-miR-298, hsa-miR-3674, hsa-miR-335-5p, hsa-miR-3120-3p, hsa-miR-4644, hsa-miR-642a-3p, hsa-miR-548aj-3p, hsa-miR-6821-3p, hsa-miR-520f-5p, hsa-miR-6852-3p, hsa-miR-6088, hsa-miR-4733-5p, hsa-miR-4694-5p, hsa-miR-4280,
hsa-miR-3119, hsa-miR-6814-5p, hsa-miR-3692-5p, hsa-miR-4795-3p, hsa-miR-7154-3p, hsa-miR-3064-3p, hsa-miR-627-3p, hsa-miR-6503-3p, hsa-miR-6764-3p, hsa-miR-4489, hsa-miR-205-5p, hsa-miR-4786-3p, hsa-miR-5197-3p, hsa-miR-3678-5p, hsa-miR-380-3p, hsa-miR-7158-3p, hsa-miR-3152-3p, hsa-miR-219b-3p, hsa-miR-8060, hsa-miR-6827-3p, hsa-miR-1234-3p, hsa-miR-152-3p, hsa-miR-4714-3p, hsa-miR-3135b, hsa-miR-6511a-5p,
hsa-miR-5703, hsa-miR-3191-5p

microRNA set: Prolactin signaling pathway
